# Parkinsonism-Dystonia, Childhood-Onset, 3

Organism: Homo sapiens
Source: Rat Genome Database disease ontology annotations
Evidence codes: IAGP association of genotype and phenotype

An autosomal recessive neurodegenerative disorder with onset in infancy or early childhood. Caused by homozygous or compound heterozygous mutation in the WARS2 gene on chromosome 1p12.

Genes annotated directly (1):
- WARS2 (tryptophanyl tRNA synthetase 2, mitochondrial): IAGP from ClinVar; IAGP from OMIM; IAGP from ClinVar PMID:25741868

Identifier: DOID:9001163
Synonyms: PKDYS3
Parent terms: is a dopamine transporter deficiency syndrome
